PMC10361959-41419 2023 5985 MOESM1 ESM.pdf-1550-ZNF175 ZNF175
Homo sapiens, Enrichr library Rummagene transcription factors

Study: PMC10361959
Set type: gene sets mined from supplementary tables of open-access papers
Resource: https://rummagene.com/

Genes (24):
CDC42EP5, FERMT1, KIR2DS4, LENG9, KIR2DL4, SOX12, KIR3DL2, KIR3DS1, KIR2DS3, KIR2DP1, KIR2DS5, SHISA7, KIR2DL5A, KIR2DL3, KIR2DL5B, KIR2DS2, KIR3DP1, KIR3DL3, KIR2DL2, KIR3DL1, GARIN5B, U2AF2, KIR2DL1, KIR2DS1
